# lacrimoauriculodentodigital syndrome 2

Organism: Danio rerio
Source: Alliance of Genome Resources disease annotations
Evidence codes: IEA electronic annotation

A LADD syndrome that has material basis in heterozygous mutation in the tyrosine kinase domain of the FGFR3 gene on chromosome 4p16 and that is mainly affecting lacrimal glands and ducts, salivary glands and ducts, ears, teeth, and distal limb segments.

Associated genes (1):
- fgfr3 (fibroblast growth factor receptor 3): implicated via orthology, IEA based on FGFR3 (Hsa)

Identifier: DOID:0081371
Synonyms: Lacrimo-auriculo-dento-digital syndrome 2; LADD2; LADD Syndrome 2
Parent terms: is a autosomal dominant disease; is a LADD syndrome
